Hermansky-Pudlak syndrome 6
Rattus norvegicus, Alliance of Genome Resources disease annotations

A Hermansky-Pudlak syndrome that has material basis in homozygous or compound heterozygous mutation in the HPS6 gene on chromosome 10q24.

Identifier: DOID:0060544
Synonyms: HPS6; HPS6-RELATED CONDITION; HPS6-RELATED DISORDERS
Parent terms: is a Hermansky-Pudlak syndrome
Evidence codes: IEA electronic annotation

Associated genes (1):
- Hps6 (HPS6, biogenesis of lysosomal organelles complex 2 subunit 3): implicated via orthology, IEA based on HPS6 (Hsa), Hps6 (Mmu)
